Organism: Homo sapiens
Source: Harmonizome dataset TISSUES Experimental Tissue Protein Expression Evidence Scores
Set type: tissue
Association: protein-tissue associations by integrating evidence from experimental studies
Measurement: association by data aggregation

Genes (653):
YLPM1, TG, B2M, PSAP, APP, HSPA8, NACA, PRH2, EEF1G, UBC, RPS4X, CTSB, RPS11, KRT7, KRT5, ATP1A1, PKM, VIM, AP2M1, RPL19, RPL13A, RPL14, PRR4, PAX8, PABPC1,
ANXA2, KRT6A, HSP90AB1, RPL3, ACTA1, KMT5A, IGHG1, PTH, SMARCA5, FTH1, EEF1A1, KRT17, ALDOA, HLA-B, GAPDH, ZNF207, SERP1, CLU, MMP1, ACTB, ACTG1, GPX3, GANAB, ENO1, TPT1,
KRT14, USP1, MYH9, BEND5, FN1, APLP2, GNAS, CD24, ANXA1, CALN1, SLC7A2, MYL12A, RAP2A, RPL4, SARAF, IPO5, APMAP, SGK1, LPL, RPL10, HNRNPK, RPL15, RPL41, SEC11A, SPTBN1,
MFSD11, TTN, SEPTIN7, RPS14, CKAP2, HLA-C, RPL8, CD59, ITM2B, SRRM2, NUCLEOLIN, FUS, ATP5F1A, FSTL1, TICAM2, CLNS1A, KRT4, PDIA3, EEF2, DES, SNRPN, UBB, PEDS1, TXNIP, LY6G5B,
FOS, HSPA1A, MT-ATP8, COL1A1, RACK1, AFAP1, NPM1, SQSTM1, FLNA, MDH1, EIF4A1, HDLBP, IGFBP7, CES1, MYL6, IARS1, RPL31, CCND1, HLA-A, HLA-DQA1, FTL, TOMM20, SF3B2, TACC2, EIF4G2,
DDX17, C3, TUBA1C, HSP90AA1, UBA52, RPS6, RPL23A, GABARAP, ATF4, P4HB, BSG, LYZ, HSP90B1, KRT6C, HSPA5, CALR, IGHA1, TPO, MSN, ETNK1, PGAM1, RPS20, RPL7A, HMGN1, EIF4B,
TMSB4X, GRN, PCBP2, HNRNPA2B1, SPARC, ADGRG1, PFDN5, MYH2, ID2, MYH1, PHF11, KRT6B, C4orf46, PDIA6, AIG1, RPL30, ISCU, PLPP3, CD164, PDIA4, CD63, QRICH1, RAB2A, GCDH, SLC3A2,
SLC26A7, EIF4G1, CHAMP1, RPL38, RPS15A, JUND, RPL39, CD74, RPL36, RPL34, HUWE1, RPL35, AKR1C3, IYD, RPL32, SLC26A4, PNISR, YWHAZ, TGFBI, TRAM1, ALYREF, NUP210L, HEXA, CCN2, HADHA,
RBM6, CTNNB1, LBH, ATP1B1, GFAP, RPLP2, CHGA, RPLP1, RPLP0, TNC, HEXIM1, SEC61B, RPL27A, SCAF8, C16orf89, HERPUD1, SLC25A3, SARS1, KTN1, TMT1A, ELMO1, RAMAC, TMEM245, GPI, CAPNS1,
TSC22D1, TSC22D3, NT5C2, MATR3, UBE2H, FCGBP, VDR, PDZD9, PPP1R8, AKT2, SRP14, PNMA6A, NDUFC2, ITPR3, DAD1, NPIPB3, COX8A, RBPMS, PCCB, RNF187, CST3, RPS27A, DYNLRB1, CCN1, TSPAN3,
DSTN, HSPA9, ELOB, SERBP1, DMKN, SF3A1, CAPRIN1, C12orf57, A2M, FAU, PCBP1, SPARCL1, CLSTN1, GSN, POLD1, ID4, NDRG1, ID3, ID1, HNRNPDL, RPN1, GTF2I, SF3B1, MCRIP2, JADE2,
DUSP1, SPCS2, MYH7, WDR83OS, CAPN1, PRRC2C, C1GALT1, GPX4, RCAN1, SND1, COL3A1, TFF3, RPL22, RPN2, SLC25A6, USP48, RPS5, RPS3, RPS2, RPS9, RPS8, RPL29, RPL28, RPL24, RPL27,
RPL26, RPL23, RPL10A, CDH1, PLVAP, NTRK2, AKAP1, NCSTN, RPL36A, SPDYE3, NDUFS5, HINT1, LIPG, ATP6AP2, TENT4A, COX7C, RPS13, RPS12, SRSF6, SRSF5, PSMA6, SEPTIN2, SEC23IP, CSRP1, CD9,
TRAP1, CRYAB, LDHA, LDHB, CFL1, COX4I1, ATP6V0E1, UQCRC2, RETSAT, TARS1, RPS10, RPS17, SMARCA4, CKM, TMSB4XP8, PTP4A2, RPS26P6, SUMO2, MIR1244-1, CDK9, RPL17, RPL11, RPL13, RPL18, MORF4L2,
SAT1, CD46, ARF4, ARF1, RPS16, RPS15, RPS19, RPS18, PTPRM, EIF4A2, RAB11A, MRFAP1, SNX22, PARK7, ATP1A1-AS1, WASL, DAP, CSDE1, PLEKHA7, RPL37A, HSD17B4, PEBP1, SNURF, SSR2, SSR4,
PGK1, CDH16, MBP, CKAP5, TMED2, HNRNPU, HNRNPM, HNRNPC, SERINC1, OAZ1, COX6A1, WDR1, EMP2, OCIAD1, KIAA0753, COX6C, NUPR1, FOXE1, COQ5, RPS26, RPS24, RPS25, RPS23, RPS21, RPS28,
RPS29, TMBIM6, TMBIM1, KRAS, EEF1D, RPL9, HDAC2, CTNNA1, CERS2, RAP1GAP, PTTG1IP, ZC3H18, LRPAP1, IGFBP4, IGFBP5, BRD2, H3-5, H3-3B, H3-3A, CSNK1A1, CITED2, TUBB, UBL5, GRK5, RPL6,
RPL5, ACO2, RPL7, JAK1, KLF6, EDF1, FIS1, NOP53, PCP4, LAPTM4A, MAT2A, FHL1, S100A11, S100A13, MATN2, CRTAP, RPL17P9, RPL18A, MGP, SAMD4B, TIMP1, XRCC5, XRCC6, BACC1, BEX3,
ACTN4, EZR, SERF2, LGMN, TUBA1B, CCNI2, ODC1, SORBS2, MCL1, ERGIC3, CALM2, SPG21, RPL36AL, PECR, DDIT3, GOLGA8A, ATP5F1C, NPC2, PSMB4, VPS13D, SELENOF, SLC17A5, RPL12, MTCH1, DCN,
TLE5, RFPL4A, TXNL1, MXRA7, HNRNPL, GOLGB1, SNRNP200, AARS1, XBP1, UBTF, COPS5, DYNLL1, EGR1, COL1A2, EPCAM, DNPEP, DSP, PI3, PPIA, PPIB, RGS5, MRPS6, SLC38A2, HNRNPA3, HNRNPA1,
HSPD1, TPI1, CTSD, UBA1, GLUL, CNBP, YWHAQ, YWHAB, YWHAE, RPSA2, HOPX, GSTP1, EEF1B2, PLS3, CIRBP, PDE8B, PRDX5, PRDX3, PRDX1, SORD, ALDH1A1, RHOA, TPR, ENG, SET,
PVALB, TSHR, CD109, UROD, HNRNPH1, SDHA, CAPZB, HMGB1, EIF3H, EIF3K, EIF3L, EIF3M, EIF3A, EIF3E, CHCHD2P9, RBM8A, ANXA5, RPL35A, CALD1, RAB7A, TMED10, RBFOX2, TLN1, DIO2, HLA-DRB1,
UBE2I, HBB, TMEM123, ZC3H7A, EIF1, S100A6, COPZ1, STX8, RPS3A, KIF23, YY1, DDOST, HMGN2, DIO1, CAP1, ZFAND3, C1orf35, RNASEK, SDC2, RPL37, NUMA1, CNDP2, VEGFA, FLOT1, NDUFB2,
RBM39, BSPRY, CYBRD1, HIC1, ZNF263, ATP5MC2, MDM2, LMNA, CLK1, IGHV1-69, KPNA4, HSPB1, FOSB, PDCD4, ARFGEF2, TMEM59, MGST3, MGST1, PRPF8, TMSB10, TRIM29, ATXN10, MYL12B, CMTM2, KRT18,
KRT19, KRT8, ACADVL, PITPNA, MRPS27, MRPS22, ATP5PD, ATP5PO, ME2, ATP5F1B, ATP5F1E, SLC40A1, CPE, CPQ, KRT16, KRT13, ECM1, NAP1L1, CANX, H3-4, MMUT, LAMP2, LAMP1, ASAH1, CD81,
REEP5, PRKAR1A, VOPP1, TKT, NDFIP1, SVIL, BTF3, PSMA2, EIF3CL, OGA, DAZAP2, KCNJ16, SKP1, TIMP3, DDX5, SLC7A8, HLA-E, SIL1, ATP5MF, MT1X, MT1H, MT1F, MT1G, NAE1, NOP56,
JUN, WARS1, CCNI

Gene list: throat
1: The part of the neck in front of the spinal column. 2: The passage through the neck to the stomach and lungs. (BRENDA Tissue and Enzyme Source Ontology, BTO_0000828)
